Phenotype: absent hair follicle pheomelanosome pheomelanin
Species: Mus musculus
Database: Mouse Genome Informatics, Mammalian Phenotype annotations of single-gene genotypes
Description: yellow pigment is not present in pheomelanosomes of the hair follicle
Identifier: MP:0006371
Synonyms: absent hair follicle phaeomelanosome phaeomelanin
Parent terms: is a abnormal hair follicle pheomelanosome pheomelanin content

Genes whose perturbation gives this phenotype (1):
- Eda (ectodysplasin-A): Eda<Ta>/Eda<Ta> PMID:13103353; Eda<Ta>/Y PMID:13103353; Eda<Ta>/Eda<+> PMID:13103353
